# ZNF526 (zinc finger protein 526)

Organism: Homo sapiens
Source: ChEA3 tissue library, circulatory
Content: genes co-expressed with the factor in samples of this tissue

Co-expressed genes (300):
PPP1R37, EVI5L, ZNF771, ABCD1, CDR2L, RP13-128O4.3, UBE2O, ZNF646, ZNF324B, TEKTIP1, P3H4, SLC26A1, DLG4, TRIM3, ZBTB7B, TCAF1P1, ZDHHC1, GNRHR2P1, IRF2BP1, NEURL4, HSD17B1, CBARP, KATNIP, YIPF2, TRIM46,
ZBTB45, RP11-599B13.6, GNA11, TTLL11, HAGHL, PPP1R3F, WDR24, APBA3, SNPH, OSBPL5, DGKQ, MIB2, SLC33A2, PWWP2B, EXD3, CHPF2, PTCHD3P1, TMEM121, MIER2, ACAP3, PHRF1, ADAMTS13, TOR4A, TMCC2, JMJD4,
KRT19, CARD9, MAP3K10, KLHL25, IMPDH1P10, PHOSPHO1, AC129492.1, GJD3, CHAD, LIMK1, SRC, DENND6B, NACC1, RP11-887P2.3, TMX2-CTNND1, RP11-235E17.2, C22orf23, PLEKHG5, ACSF2, ZFP41, CPLANE2, CCDC142, NCKAP5L, LOXL2, RP11-302M6.4,
ALOX12, PLXNA3, RP11-290H9.2, TG, P3H3, B4GALT7, TMEM129, CTD-2135J3.4, HSD17B1P1, RPTOR, HSD11B1L, NACC2, C11orf91, TMEM184B, HBQ1, WDR81, RAB11FIP5, FBXL14, HPS6, INF2, F8A2, PNPLA6, BICD2, NYAP1, GMPPB,
TRMT2A, GIPC1, GPSM1, SLC12A4, TSPEAR, PDLIM4, KRTAP5-2, DAGLA, MICALL1, TCF15, ZBTB17, PEX6, AC018755.16, ZNF79, RNF123, HGS, PCDHGC4, TIGD5, SPRN, NACAD, AC004754.3, CLEC4GP1, PPP1R9B, GGN, DNASE1L1,
MROH1, BRF1, ZNF324, FCHSD1, COL4A6, SLC38A10, DUSP8P5, AP2A1, ZFHX2, ANO8, FAAP100, CERS1, INTS5, ZNF668, TMEM175, DAPK3, SIN3B, EXOC7, CSPG4P5, HIC1, RP11-45M22.4, PANX2, ABCC10, FBF1, PHLDA3,
LZTR1, ARHGEF18, MYO9B, MMP25, TBC1D3P5, PFN1P6, TIMM29, TBC1D3D, ATP13A1, FBXL9P, FAM171A2, TEKT4P2, IDUA, MINK1, THTPA, ANKRD24, BORCS6, SBF1, MTCL1, RGS11, QRICH2, FOXA1, ZBTB22, CMTM1, TBC1D3,
IFT140, GOLGA8O, VPS9D1, AL513122.1, TRIM35, EME2, PLEKHM1, DUX4L50, ZNF574, IGSF23, HEXIM2, CCDC71, FAM3D, TECPR2, MOGS, TMEM115, KIAA2013, AARS2, FAM50B, ATP6V0A4, RFNG, PHC1P1, NEK6, TH, C19orf81,
KIF1C, ZNF71, FKRP, TRPV4, B3GALT6, GAMT, DNAAF19, PELI3, ACTL10, PIAS4, PTBP1P, CEP170B, CEL, FAM53A, TMEM250, CAVIN1, SELENOO, ZNF579, PLXNB3, ABCA2, DUX4L9, RBM14-RBM4, ZNF672, RP11-178C3.8, ZFYVE28,
SUMO2P17, PVR, USP20, IQCE, AC003682.17, DNAJC5, SBNO2, NADSYN1, NHLRC1, CCDC183, RP11-438J1.1, MYPOP, TNFRSF6B, RP11-514P8.6, PLCH2, ZNF653, SLC25A42, AC145212.1, LLGL1, SLC35E2A, GPT, PHETA1, SCNN1D, ZNF425, PGAP6,
MMP17, AC145212.2, NLGN2, PARS2, ALG12, MICALL2, SLC9A5, DNASE1L2, ZNF319, OR10AC1, SGSM2, VPS37D, RP11-927P21.7, RP11-460N20.3, TMEM79, MAPK7, SEPTIN9, GNB3, C17orf100, PAOX, RP11-958N24.1, LMAN2, ABCG4, SLC38A12, KRTAP5-1,
FBXL19, LMTK1, CTXN1, ST6GALNAC4, USP35, AC005943.2, SGSM3, ABHD17A, STX16-NPEPL1, TMEM240, WDR25, SLC16A3, PTDSS2, RP11-298A10.1, TSSK5P, ZNF710, SPPL2B, TRIOBP, ABHD8, UBTD1, PPP6R2, ZNF775, RAB43, RP11-540D14.8, MARCHF2
